microRNA set: nucleolar exosome (RNase complex) (GO:0101019)
Species: Homo sapiens
Database: miEAA, GO Annotations indirect mature

microRNAs (170):
hsa-miR-1-3p, hsa-miR-10a-5p, hsa-miR-10b-5p, hsa-miR-1207-5p, hsa-miR-1238-5p, hsa-miR-1257, hsa-miR-1262, hsa-miR-1271-3p, hsa-miR-1271-5p, hsa-miR-1273h-5p, hsa-miR-1276, hsa-miR-1281, hsa-miR-1285-3p, hsa-miR-129-5p, hsa-miR-1304-3p, hsa-miR-1307-3p, hsa-miR-136-5p, hsa-miR-149-3p, hsa-miR-155-5p, hsa-miR-182-5p, hsa-miR-1827, hsa-miR-1910-3p, hsa-miR-193b-3p, hsa-miR-194-3p, hsa-miR-196a-3p,
hsa-miR-206, hsa-miR-214-5p, hsa-miR-219b-3p, hsa-miR-222-3p, hsa-miR-24-3p, hsa-miR-302f, hsa-miR-30a-3p, hsa-miR-30a-5p, hsa-miR-30b-3p, hsa-miR-30c-1-3p, hsa-miR-30c-2-3p, hsa-miR-31-5p, hsa-miR-3163, hsa-miR-3174, hsa-miR-3187-5p, hsa-miR-3188, hsa-miR-3190-3p, hsa-miR-339-5p, hsa-miR-340-3p, hsa-miR-342-3p, hsa-miR-3611, hsa-miR-3675-3p, hsa-miR-3689a-3p, hsa-miR-3689b-3p, hsa-miR-3689c,
hsa-miR-371a-5p, hsa-miR-371b-5p, hsa-miR-372-5p, hsa-miR-373-5p, hsa-miR-374c-3p, hsa-miR-378g, hsa-miR-382-5p, hsa-miR-383-3p, hsa-miR-3929, hsa-miR-4252, hsa-miR-4266, hsa-miR-4284, hsa-miR-4312, hsa-miR-4320, hsa-miR-4421, hsa-miR-4433a-3p, hsa-miR-4437, hsa-miR-4478, hsa-miR-4480, hsa-miR-4481, hsa-miR-4485-5p, hsa-miR-4537, hsa-miR-455-3p, hsa-miR-4638-5p, hsa-miR-4645-3p,
hsa-miR-4649-3p, hsa-miR-4674, hsa-miR-4684-5p, hsa-miR-4695-3p, hsa-miR-4701-3p, hsa-miR-4717-3p, hsa-miR-4725-5p, hsa-miR-4728-5p, hsa-miR-4736, hsa-miR-4738-3p, hsa-miR-4745-5p, hsa-miR-4758-5p, hsa-miR-4763-3p, hsa-miR-4768-3p, hsa-miR-4772-3p, hsa-miR-4779, hsa-miR-4786-5p, hsa-miR-4797-5p, hsa-miR-484, hsa-miR-485-5p, hsa-miR-508-5p, hsa-miR-515-5p, hsa-miR-5189-5p, hsa-miR-5193, hsa-miR-519e-5p,
hsa-miR-541-5p, hsa-miR-542-3p, hsa-miR-548as-3p, hsa-miR-548c-3p, hsa-miR-550a-3-5p, hsa-miR-550a-5p, hsa-miR-5586-3p, hsa-miR-564, hsa-miR-5690, hsa-miR-5692a, hsa-miR-5693, hsa-miR-5699-3p, hsa-miR-599, hsa-miR-6070, hsa-miR-6077, hsa-miR-612, hsa-miR-6128, hsa-miR-613, hsa-miR-616-5p, hsa-miR-6499-3p, hsa-miR-6511a-5p, hsa-miR-6512-3p, hsa-miR-6514-3p, hsa-miR-6516-5p, hsa-miR-652-5p,
hsa-miR-661, hsa-miR-665, hsa-miR-6720-5p, hsa-miR-6736-5p, hsa-miR-6741-3p, hsa-miR-6742-3p, hsa-miR-6746-5p, hsa-miR-6767-3p, hsa-miR-6771-3p, hsa-miR-6771-5p, hsa-miR-6776-5p, hsa-miR-6779-5p, hsa-miR-6780a-5p, hsa-miR-6785-5p, hsa-miR-6787-3p, hsa-miR-6788-5p, hsa-miR-6791-3p, hsa-miR-6799-5p, hsa-miR-6811-3p, hsa-miR-6823-5p, hsa-miR-6827-3p, hsa-miR-6829-3p, hsa-miR-6849-3p, hsa-miR-6860, hsa-miR-6883-5p,
hsa-miR-6884-5p, hsa-miR-6890-3p, hsa-miR-7-5p, hsa-miR-7106-5p, hsa-miR-7150, hsa-miR-7151-3p, hsa-miR-7160-5p, hsa-miR-759, hsa-miR-766-3p, hsa-miR-769-5p, hsa-miR-7705, hsa-miR-7977, hsa-miR-887-5p, hsa-miR-889-3p, hsa-miR-890, hsa-miR-891a-3p, hsa-miR-92a-3p, hsa-miR-939-3p, hsa-miR-942-3p, hsa-miR-96-5p
